# normal positive regulation of ATPase activity

Organism: Schizosaccharomyces pombe
Source: PomBase single-locus phenotype annotations

A regulation phenotype observed in the vegetative growth phase of the life cycle in which positive regulation of an ATPase activity is normal (i.e. indistinguishable from wild type).

Genes whose perturbation gives this phenotype (2):
- pcn1 (DNA polymerase delta processivity factor): pcn1-1 (amino_acid_mutation, Not assayed or wild type, Enzyme assay data) PMID:8663159; pcn1-5 (amino_acid_mutation, Not assayed or wild type, Enzyme assay data) PMID:8663159; pcn1-26 (amino_acid_mutation, Not assayed or wild type, Enzyme assay data) PMID:8663159
- sfr1 (DNA recombination mediator Sfr1): sfr1-4A (amino_acid_mutation, Not assayed or wild type, Enzyme assay data) PMID:32204793; sfr1-3A (amino_acid_mutation, Not assayed or wild type, Enzyme assay data) PMID:32204793

Identifier: FYPO:0004502
Synonyms: normal positive regulation of ATPase activity during mitotic cell cycle; normal positive regulation of ATPase activity during vegetative growth
Parent terms: is a normal cellular process during vegetative growth; is a normal regulation of catalytic activity
